Compound: Ziprasidone
Species: Homo sapiens
Database: DSigDB
Evidence: PubChem bioassay activity

Targets (14):
- NR3C1 (nuclear receptor subfamily 3 group C member 1): Potency 21.3138 uM; Ratio Potency (uM) 21.6366 uM
- HTR1B (5-hydroxytryptamine receptor 1B)
- HTR7 (5-hydroxytryptamine receptor 7)
- EHMT2 (euchromatic histone lysine methyltransferase 2): Potency 22.3872 uM
- DRD1 (dopamine receptor D1)
- HTR1E (5-hydroxytryptamine receptor 1E)
- HTR1D (5-hydroxytryptamine receptor 1D)
- DRD2 (dopamine receptor D2)
- AR (androgen receptor): Potency 23.9145 uM; Potency 26.6032 uM; Potency 29.8493 uM
- HTR2A (5-hydroxytryptamine receptor 2A)
- AHR (aryl hydrocarbon receptor): Potency 14.9601 uM; AhR Potency (uM) 24.6377 uM
- HTR1A (5-hydroxytryptamine receptor 1A)
- HTR2C (5-hydroxytryptamine receptor 2C)
- TDP1 (tyrosyl-DNA phosphodiesterase 1): Potency 23.715 uM
